GO term: regulation of mRNA metabolic process
Species: Sus scrofa
Database: Gene Ontology annotations
Description: Any process that modulates the frequency, rate or extent of mRNA metabolic process.
Identifier: GO:1903311
Synonyms: regulation of mRNA metabolism
Parent terms: is a regulation of RNA metabolic process
Regulates: regulates mRNA metabolic process
Child terms with annotated genes: regulation of mRNA processing (82); regulation of mRNA catabolic process (137); regulation of mRNA modification (1); negative regulation of mRNA metabolic process (67); positive regulation of mRNA metabolic process (72)
Aspect: biological process
Evidence codes: IEA electronic annotation

Genes annotated directly (2):
- PCBP4 (poly(rC) binding protein 4): involved in, IEA
- APOBEC1 (apolipoprotein B mRNA editing enzyme catalytic subunit 1): involved in, IEA

Further genes annotated to more specific terms (207):
PRRC2A RBM23 KHNYN LARP1 TENT5A GTSF1 APEX1 DIS3L2 FMR1 RBM7 CSDE1 LARP7 PIWIL1 RBFOX1 TIA1 RC3H2 PNLDC1 PABPN1L U2AF2 TNRC6C THRAP3 YTHDC1 TIRAP SRPK3 EIF4ENIF1
PUM1 SRRM1 UPF3A YBX1 FASTKD4 JMJD6 A0A5G2QV38 FASTKD3 FASTKD5 KLHL17 ZFP36L2 HNRNPK DCP1B FAM76B KHDRBS3 RBM39 HNRNPD TRAF5 CNOT3 FTO TRIM71 PTCD2 LRPPRC HNRNPA1 NYNRIN
NSRP1 FXR2 KHDRBS2 RPS6KB1 ZC3HAV1 E2F1 RBM11 AXIN2 SENP1 LOC102165761 QKI DCP2 CSDC2 SLIRP NOVA1 FASTK RBM25 HELZ CDC73 PKP1 BOLL CCNL2 MYOD1 YTHDF1 TUT1
DHX34 FASTKD1 TNRC6B SRSF12 TENT5B PIAS4 ELAVL4 NCBP1 GDNF TENT5D ZBTB7A MAGOH ALKBH5 NOVA2 PKP3 CNOT9 SRSF2 ZC3H12B RBM24 PAIP1 RIDA CARHSP1 RBM15 HNRNPL F1SF34
RBM20 PUF60 CPEB3 SAP18 IKBKE METTL14 CELF6 NRDE2 RC3H1 DCP1A PTBP1 ANGEL2 FASTKD2 SAMD4A TTC5 UPF1 SRSF7 CLP1 CAPRIN1 CCNL1 RNPS1 MEIOC IGF2BP2 TENT4B SRPK1
DCPS WTAP RBM14 PRDX6 PNPT1 VIP PATL1 CELF5 PARN MAPKAPK2 PUM2 TUT4 NPM1 ZC3H12C AGO2 IGF2BP3 TIAL1 PAN2 YTHDF2 SNW1 SRSF9 H1-3 RBM47 SAMD4B METTL16
PDE12 RBFOX2 ZC3H14 MYD88 NANOS2 A1CF SRSF10 FBLL1 YTHDF3 RBM15B CNOT6 CELF4 RBM8A ZC3H12D SRSF4 ELAVL1 IGF2BP1 FXR1 TENT5C SPG11 LARP1B PABPC1 A0A8W4FLF1 RBM5 CSTF1
LSM1 ARID5A NOCT EIF4A3 A0A286ZI50 ZFP36L1 GIGYF2 ADARB2 TRAF2 CSTF3 ARGLU1 NUP98 PIWIL2 RBFOX3 DHX9 NANOS1 SRRM4 RBM4B TARDBP NCBP2 SRSF5 DND1 TENT4A CNOT1 NBAS
SRSF3 SON PAN3 CASC3 TNRC6A SRSF1 ZFP36
